# benign recurrent intrahepatic cholestasis 2

Organism: Danio rerio
Source: Alliance of Genome Resources disease annotations
Evidence codes: IEA electronic annotation

A benign recurrent intrahepatic cholestasis characterized by autosomal recessive inheritance that has material basis in mutation in the ABCB11 gene on chromosome 2q31.

Associated genes (2):
- abcb11a (ATP binding cassette subfamily B member 11a): implicated via orthology, IEA based on ABCB11 (Hsa)
- abcb11b (ATP binding cassette subfamily B member 11b): implicated via orthology, IEA based on ABCB11 (Hsa)

Identifier: DOID:0070232
Synonyms: benign recurrent intrahepatic cholestasis 2 (BRIC2); benign recurrent intrahepatic cholestasis type 2; BRIC2; BRIC type 2
Parent terms: is a autosomal recessive disease; is a benign recurrent intrahepatic cholestasis
